# Mre11 complex

Organism: Gallus gallus
Source: Gene Ontology annotations
Aspect: cellular component
Evidence codes: IBA biological aspect of ancestor; IEA electronic annotation; ISS sequence or structural similarity

Trimeric protein complex that possesses endonuclease activity; involved in meiotic recombination, DNA repair and checkpoint signaling. In Saccharomyces cerevisiae, the complex comprises Mre11p, Rad50p, and Xrs2p; complexes identified in other species generally contain proteins orthologous to the Saccharomyces cerevisiae proteins.

Genes annotated directly (3):
- RAD50 (RAD50 double strand break repair protein): part of, IEA; IBA
- NBN (nibrin): part of, IEA; IBA; ISS
- MRE11 (MRE11 homolog, double strand break repair nuclease): part of, IEA; IBA; ISS

Identifier: GO:0030870
Synonyms: MRN complex; MRX complex; Rad50 complex; RAD50-MRE11-NBN complex; Rad50-Rad32-Nbs1 complex; RMX complex
Parent terms: is a nuclear protein-containing complex
